Organism: Homo sapiens
Source: miEAA, NPInter mature

microRNAs (12):
hsa-miR-103a-2-5p, hsa-miR-130b-3p, hsa-miR-149-3p, hsa-miR-15b-5p, hsa-miR-16-1-3p, hsa-miR-186-3p, hsa-miR-195-3p, hsa-miR-323a-3p, hsa-miR-424-5p, hsa-miR-488-3p, hsa-miR-543, hsa-miR-744-3p

microRNA set: POLD3
